Organism: Homo sapiens
Source: Gene Ontology annotations
Aspect: biological process
Evidence codes: IBA biological aspect of ancestor; IDA direct assay; IEA electronic annotation; NAS non-traceable author statement

Genes annotated directly (6):
- GBA2 (glucosylceramidase beta 2): involved in, NAS PMID:11489889; IDA PMID:17105727
- NAGA (alpha-N-acetylgalactosaminidase): involved in, IBA
- GLA (galactosidase alpha): involved in, IBA
- FUCA2 (alpha-L-fucosidase 2): involved in, IDA PMID:19666478; IBA; IEA
- GBA3 (glucosylceramidase beta 3 (gene/pseudogene)): involved in, IDA PMID:11389701
- FUCA1 (alpha-L-fucosidase 1): involved in, IDA PMID:19666478; IBA; IEA

Further genes annotated to more specific terms (1):
- GBA1 (glucosylceramidase beta 1)

GO term: glycoside catabolic process
The chemical reactions and pathways resulting in the breakdown of glycosides, compounds in which a glycosyl group is substituted into a hydroxyl, thiol or selenol group in another compound.
Identifier: GO:0016139
Synonyms: glycoside breakdown; glycoside catabolism; glycoside degradation; O-glycoside breakdown; O-glycoside catabolic process; O-glycoside catabolism
Parent terms: is a glycoside metabolic process; is a glycosyl compound catabolic process
Child terms with annotated genes: beta-glucoside catabolic process (2)
